DisGeNET Gene-Disease Associations
Organism: Homo sapiens
Source: Harmonizome
Gene-disease associations sourced from curated repositories, GWAS catalogues, animal models and the scientific literature

## Temporal Arteritis
OMIM mapping confirmed by DO. [LS]. (Human Disease Ontology, DOID_13375)
Genes: HLA-DRB1, P4HA2, PLG, PTPN22, RBM45

## Homozygous Variegate Porphyria
Genes: PPOX

## Reis-Bucklers' Corneal Dystrophy
Genes: TGFBI

## Marinesco-Sjogren-Like Syndrome (Msls)
Genes: GBA2

## Emery-Dreifuss Muscular Dystrophy
A muscular dystrophy that chiefly affects muscles used for movement (skeletal) and heart (cardiac) muscle. (Human Disease Ontology, DOID_11726)
Genes: ESR2, FHL1, LMNA, SYNE1, SYNE2, TMEM43

## Paraquat Lung
Genes: SKIL, SMAD7

## Nodular Amyloidosis
Genes: APOA1, SMUG1

## Hepatic Lymphoma
Genes: BCL2, BCR, KRT20, MS4A1

## Deficiency Of Factor Xii [Hageman]
Genes: F5, KNG1

## Retinal Thrombosis
Genes: CFH

## Halothane Hepatitis
Genes: CYP2E1, GPT, HLA-A

## Secondary Sclerosing Cholangitis
Genes: NOD2

## Persistent Ostium Primum
Genes: MYH6, PQBP1, TBX5

## Peptic Ulcer Of Esophagus
Genes: MUC5AC, SAFB, SLC67A1

## Granulomatous Interstitial Nephritis
Genes: CCL2

## Noninfectious Hepatitis
Genes: LGALS9

## Craniofacial Fibrous Dysplasia
Genes: ADAMTS2, CALCA, GH1

## Breast Diffuse Large B-Cell Lymphoma
Genes: CD79B, IRF4, MIB1, MKI67, MME, MUM1

## Anterior Pituitary Dysgenesis
Absence or underdevelopment of the anterior pituitary gland, also known as the adenohypophysis. (Human Phenotype Ontology, HP_0010625)
Genes: ARID2

## Flank Mass
Genes: PLAG1

## Retractile Mesenteritis
Genes: CTNNB1, LEF1, MDM2, SMUG1

## Exercise-Induced Lactic Acidemia
A form of lactic acidemia that occurs following exercise or exertion. (Human Phenotype Ontology, HP_0004901)
Genes: AGK

## Onychogryposis Of Toenails
Thickened toenails. (Human Phenotype Ontology, HP_0008401)
Genes: KRT6A, PLEC

## Retinal Gliosis
increased proliferation of neuroglia in a damaged area of the retina that may lead to the formation of scar tissue (Mammalian Phenotype Ontology, MP_0009392)
Genes: GFAP, PADI4, RAC1, VIM

## Ebv-Related Hodgkin Lymphoma
Genes: HLA-A, PDLIM7

## Scrotal Hypospadias
Genes: AR, MAMLD1

## Cap Polyposis
Genes: MUC5AC

## Eating Epilepsy
Genes: SYNGAP1

## Isoniazid Resistant Tuberculosis
Genes: NCAPG2

## Endocrine Carcinoma
Genes: BRAF

